Organism: Mus musculus
Source: Mouse Genome Informatics, Mammalian Phenotype annotations of single-gene genotypes

Genes whose perturbation gives this phenotype (64):
- 3425401B19Rik (RIKEN cDNA 3425401B19 gene): 3425401B19Rik<em2(IMPC)Ccpcz>/3425401B19Rik<em2(IMPC)Ccpcz>
- Ace (angiotensin I converting enzyme): Ace<tm1Keb>/Ace<tm1Keb> PMID:8642790; Ace<tm4Keb>/Ace<tm4Keb> PMID:12637363
- Agtr2 (angiotensin II receptor, type 2): Agtr2<tm1Tin>/Y PMID:18497303; Agtr2<tm1Tin>/Agtr2<tm1Tin> PMID:18497303
- Aprt (adenine phosphoribosyl transferase): Aprt<tm1Jat>/Aprt<tm1Jat> PMID:9689017
- Arid1b (AT-rich interaction domain 1B): Arid1b<em1Hzhu>/Arid1b<+> PMID:28695822
- Atp6ap2 (ATPase, H+ transporting, lysosomal accessory protein 2): Atp6ap2<em1Nira>/Y PMID:33890822
- Atp7a (ATPase, copper transporting, alpha polypeptide): Atp7a<Mo-ms>/Y PMID:11534785
- Bcl2 (B cell leukemia/lymphoma 2): Bcl2<tm1Dlo>/Bcl2<tm1Dlo> PMID:9794553; Bcl2<tm1Sjk>/Bcl2<tm1Sjk> PMID:8760259
- Bmal1 (basic helix-loop-helix ARNT like 1): Bmal1<tm1Bra>/Bmal1<tm1Bra> PMID:16847346
- Chst14 (carbohydrate sulfotransferase 14): Chst14<tm1.1Msch>/Chst14<tm1.1Msch> PMID:23360803
- Cobll1 (Cobl-like 1): Cobll1<em1(IMPC)Ccpcz>/Cobll1<em1(IMPC)Ccpcz>
- Cxcl14 (C-X-C motif chemokine ligand 14): Cxcl14<tm1Tha>/Cxcl14<tm1Tha> PMID:17724031
- Cxcr2 (C-X-C motif chemokine receptor 2): Cxcr2<tm1(IL8RB)Dktr>/Cxcr2<tm1(IL8RB)Dktr> PMID:16094689
- Cyp27a1 (cytochrome P450, family 27, subfamily a, polypeptide 1): Cyp27a1<tm1Elt>/Cyp27a1<tm1Elt> PMID:11001949
- Dedd (death effector domain-containing): Dedd<tm1Tmiy>/Dedd<tm1Tmiy> PMID:17283331
- Efemp1 (epidermal growth factor-containing fibulin-like extracellular matrix protein 1): Efemp1<tm2Lmar>/Efemp1<tm2Lmar> PMID:17872905
- Eif3m (eukaryotic translation initiation factor 3, subunit M): Eif3m<tm1.1Nju>/Eif3m<+> PMID:24003236
- Fgf20 (fibroblast growth factor 20): Fgf20<em1(IMPC)Ccpcz>/Fgf20<em1(IMPC)Ccpcz>
- Fgl2 (fibrinogen-like protein 2): Fgl2<tm1Pam>/Fgl2<tm1Pam> PMID:18097026
- G0s2 (G0/G1 switch gene 2): G0s2<tm1(KOMP)Vlcg>/G0s2<tm1(KOMP)Vlcg> PMID:24194501
- Gdnf (glial cell line derived neurotrophic factor): Gdnf<tm1Lmgd>/Gdnf<+> PMID:20943767
- Gh (growth hormone): Gh<tm1.1(KOMP)Vlcg>/Gh<tm1.1(KOMP)Vlcg>
- Ghr (growth hormone receptor): Ghr<tm1Jjk>/Ghr<tm1Jjk> PMID:10631109
- Glis2 (GLIS family zinc finger 2): Glis2<tm1Tre>/Glis2<tm1Tre> PMID:17618285; Glis2<tm1Amj>/Glis2<tm1Amj> PMID:18227149
- Hsd17b2 (hydroxysteroid (17-beta) dehydrogenase 2): Hsd17b2<tm1Mpo>/Hsd17b2<tm1Mpo> PMID:18048640
- Hsd17b3 (hydroxysteroid (17-beta) dehydrogenase 3): Hsd17b3<tm1.2Mpo>/Hsd17b3<tm1.2Mpo> PMID:32190925
- Igf2 (insulin-like growth factor 2): Igf2<tm1Rob>/Igf2<+> PMID:9389646
- Igfbp2 (insulin-like growth factor binding protein 2): Igfbp2<tm1Jep>/Igfbp2<tm1Jep> PMID:10976924
- Kcnq1ot1 (KCNQ1 overlapping transcript 1): Kcnq1ot1<tm1.1Mjh>/Kcnq1ot1<+> PMID:12410230
- Kiss1 (KiSS-1 metastasis-suppressor): Kiss1<tm1Coll>/Kiss1<tm1Coll> PMID:17563351
- Kiss1r (KISS1 receptor): Kiss1r<tm1Gstn>/Kiss1r<tm1Gstn> PMID:14652023; Kiss1r<tm1.1Lex>/Kiss1r<tm1.1Lex> PMID:22067321; Kiss1r<tm1.1(KOMP)Vlcg>/Kiss1r<tm1.1(KOMP)Vlcg>
- Krd (kidney and retinal defects): Krd/Krd<+> PMID:7835879
- Lgr4 (leucine-rich repeat-containing G protein-coupled receptor 4): Lgr4<Gt(pGT0TMpfs)1Wcs>/Lgr4<Gt(pGT0TMpfs)1Wcs> PMID:15192078; Lgr4<tm1.2Knis>/Lgr4<tm1.2Knis> PMID:16785743
- Lin7c (lin-7 homolog C, crumbs cell polarity complex component): Lin7c<tm1Dsb>/Lin7c<tm1Dsb> PMID:17923534
- Lrrk2 (leucine-rich repeat kinase 2): Lrrk2<tm2.1Shn>/Lrrk2<tm2.1Shn> PMID:20457918; Lrrk2<tm3.1Shn>/Lrrk2<tm3.1Shn> PMID:20457918
- Mdm2 (MDM2 proto-oncogene): Mdm2<tm1Bay>/Mdm2<tm1Mep> PMID:12509446; Mdm2<tm1Mep>/Mdm2<tm1.1Mep> PMID:12509446
- Mllt3 (myeloid/lymphoid or mixed-lineage leukemia; translocated to, 3): Mllt3<tm1b(EUCOMM)Hmgu>/Mllt3<+>
- Mocos (molybdenum cofactor sulfurase): Mocos<em2(IMPC)Ics>/Mocos<em2(IMPC)Ics> PMID:35372998
- Mstn (myostatin): Mstn<tm1Sjl>/Mstn<tm1Sjl> PMID:11855847
- Nhlh2 (nescient helix loop helix 2): Nhlh2<tm1b(KOMP)Mbp>/Nhlh2<tm1b(KOMP)Mbp>
- Nono (non-POU-domain-containing, octamer binding protein): Nono<Gt(YHA266)Byg>/Y PMID:31634484
- Nos3 (nitric oxide synthase 3, endothelial cell): Nos3<tm1.2Taka>/Nos3<tm1.2Taka> PMID:22467476
- Os (oligosyndactylism): Os/Os<+> PMID:7544540; Os/Os<+> PMID:8636436
- Por (cytochrome p450 oxidoreductase): Por<tm2Ding>/Por<tm2Ding> PMID:15328377; Por<tm3Ding>/Por<tm3Ding> PMID:20375200
- Pou3f3 (POU domain, class 3, transcription factor 3): Pou3f3<tm1Tno>/Pou3f3<tm1Tno> PMID:12925600; Pou3f3<urehr2>/Pou3f3<urehr2> PMID:17264314
- Prep (prolyl endopeptidase): Prep<Gt(RRM213)Byg>/Prep<Gt(RRM213)Byg> PMID:19564876
- Psap (prosaposin): Psap<tm1Suz>/Psap<tm1Suz> PMID:11105903
- Ptgis (prostaglandin I2 (prostacyclin) synthase): Ptgis<em1(IMPC)Mbp>/Ptgis<em1(IMPC)Mbp>
- Ptgs2 (prostaglandin-endoperoxide synthase 2): Ptgs2<tm1Unc>/Ptgs2<tm1Unc> PMID:12428686; Ptgs2<tm1Jed>/Ptgs2<tm1Jed> PMID:11115063; Ptgs2<tm1Unc>/Ptgs2<tm1Unc> PMID:11115063
- Ren1 (renin 1 structural): Ren1<tm3Gom>/Ren1<tm3Gom> PMID:14563659
- Ret (ret proto-oncogene): Ret<tm1Mat>/Ret<tm1Mat> PMID:15340065
- Rhobtb3 (Rho-related BTB domain containing 3): Rhobtb3<tm1a(KOMP)Wtsi>/Rhobtb3<tm1a(KOMP)Wtsi> PMID:24923387
- Rnase11 (ribonuclease, RNase A family, 11 (non-active)): Rnase11<em1(IMPC)Mbp>/Rnase11<em1(IMPC)Mbp>
- Sik3 (SIK family kinase 3): Sik3<tm1Htake>/Sik3<tm1Htake> PMID:22662228
- Slc14a2 (solute carrier family 14 (urea transporter), member 2): Slc14a2<tm1Raf>/Slc14a2<tm1Raf> PMID:15829709
- Slc3a1 (solute carrier family 3, member 1): Slc3a1<pbl>/Slc3a1<pbl> PMID:12923163
- Slc4a4 (solute carrier family 4 (anion exchanger), member 4): Slc4a4<tm1.1Slin>/Slc4a4<tm1.1Slin> PMID:21228764
- Smad3 (SMAD family member 3): Smad3<tm1Sche>/Smad3<tm1Sche> PMID:17804483
- Thoc2 (THO complex 2): Thoc2<em1Gecz>/Y PMID:38331934
- Tkt (transketolase): Tkt<tm1Jpi>/Tkt<+> PMID:12167708
- Trp53 (transformation related protein 53): Trp53<tm1Ldo>/Trp53<+> PMID:11780111
- Tsc22d1 (TSC22 domain family, member 1): Tsc22d1<tm1Clgr>/Tsc22d1<tm1Clgr> PMID:19329776
- Umod (uromodulin): Umod<em1Duf>/Umod<+> PMID:28990932
- Zfp521 (zinc finger protein 521): Zfp521<tm1Nohk>/Zfp521<tm1Nohk> PMID:24676388

Phenotype: decreased kidney weight
reduced weight of the organs responsible for urine secretion
Identifier: MP:0003918
Synonyms: reduced kidney weight
Parent terms: is a abnormal kidney weight; is a small kidney
